GO term: lysobisphosphatidic acid metabolic process
Species: Sus scrofa
Database: Gene Ontology annotations
Description: The chemical reactions and pathways involving a lysobisphosphatidic acid. A lysobisphosphatidic acid is a lysophosphatidic acid having the unusual property of a phosphodiester moiety linked to positions sn-1 and sn1' of glycerol; and two additional fatty acids esterified to the glycerol head group.
Identifier: GO:2001311
Synonyms: bis(monoacylglycerol) hydrogen phosphate (BMP) metabolic process; bis(monoacylglycerol) hydrogen phosphate (BMP) metabolism; bis(monoacylglycerol) hydrogen phosphate metabolic process; bis(monoacylglycerol) hydrogen phosphate metabolism; LBPA metabolic process; LBPA metabolism
Parent terms: is a glycerophospholipid metabolic process; is a alditol phosphate metabolic process
Aspect: biological process
Evidence codes: IBA biological aspect of ancestor; IEA electronic annotation

Genes annotated directly (2):
- ABHD6 (abhydrolase domain containing 6, acylglycerol lipase): involved in, IEA
- ACP6 (acid phosphatase 6, lysophosphatidic): involved in, IBA; IEA
